# CUL5

Organism: Homo sapiens
Source: Enrichr library Enrichr Submissions TF-Gene Coocurrence
Set type: genes that most often occur with a transcription factor in gene lists submitted by users
Resource: http://amp.pharm.mssm.edu/Enrichr

Genes (299):
ABCE1, ACADM, ACSL4, ACTR2, AFF4, AGO2, AHCTF1, AKAP11, ANKRD12, APPBP2, ARFGEF1, ARHGAP5, ARID4B, ATM, ATP2A2, ATP2B1, ATP6V1A, ATRX, AURKB, BAZ2B, BBX, BCLAF1, BHLHE40, BIRC6, BMPR2,
BRWD1, BTAF1, CAB39, CAND1, CANX, CAPRIN1, CAPZA2, CCDC88A, CD2AP, CDC50A, CDC5L, CDK6, CHD1, CHD9, CHORDC1, CLIC4, CLOCK, CLTC, COLEC11, COPS2, CREB1, CSDE1, CSE1L, CTDSP2, CUL1,
CUL2, CUL3, CUL4B, DCP2, DCUN1D1, DDR2, DDX21, DDX3X, DDX5, DDX6, DEK, DHX15, DHX36, DMXL1, DNAJA2, DNM1L, DPYSL2, DYNC1H1, EEA1, EFR3A, EGR1, EIF3A, EIF4A2, EIF4G2, EIF5,
EP300, EPRS1, EPS15, ERBIN, EXOC5, FAR1, FBXO11, FCHO2, FEM1C, FLNB, FMR1, FUBP1, FXR1, G3BP2, GLS, GMFB, GOLGA4, GPBP1, GPI, GSK3B, GTPBP4, HECTD1, HHAT, HIF1A, HIPK3,
HNRNPA2B1, HNRNPA3, HNRNPD, HNRNPH1, HNRNPR, HNRNPU, HOOK1, HOOK2, HOOK3, HSP90AA1, HSP90B1, HSPA4, HSPA5, HSPA8, HSPA9, HSPH1, HUWE1, IL6ST, IPO7, IQGAP1, ITGB1, IVNS1ABP, JMJD1C, JUN, KIF5B,
KLF6, KLHL24, KMT2A, KPNA3, KPNA4, KPNB1, KTN1, LARP4, LCOR, LPP, LRIG1, LRPPRC, LUC7L3, MAPK1, MAT2A, MATR3, MBNL1, MED13, MKLN1, MRPS12, MRPS7, MTDH, MTF2, MYC, MYCBP2,
NAA15, NAP1L1, NCKAP1, NCOA3, NF1, NFAT5, NIPBL, NPM1, NR3C1, NRIP1, NUCLEOLIN, NUFIP2, OGT, OPA1, OSBPL8, OTUD4, OXR1, PAFAH1B1, PAPOLA, PBRM1, PCM1, PCMTD1, PDPK1, PDS5A, PDS5B,
PHF20L1, PHF3, PHIP, PICALM, PIGU, PIK3C2A, PIK3R1, PITRM1, PJA2, PKN1, PKN2, PNISR, POLR1B, POLR1G, PPM1A, PPP1CB, PPP1R12A, PPP3CA, PRKAA1, PRKACB, PRKAR1A, PRKCSH, PRNP, PRPF40A, PRRC2C,
PSIP1, PSMC6, PTBP3, PTEN, PTPN11, PUM2, PXDN, RAB10, RAB11FIP2, RAB2A, RAB8B, RAD23B, RANBP2, RASA1, RB1, RB1CC1, RBM25, RBM39, RDX, RICTOR, RIF1, RO60, ROCK1, ROCK2, RPS6KB1,
RSF1, RTN4, SBNO1, SCAF11, SCAMP1, SENP6, SERBP1, SERPINB8, SET, SF3B1, SIRT1, SLC12A2, SLC38A1, SLC38A2, SLC4A7, SLK, SLMAP, SMAD4, SMARCA5, SMARCAD1, SMC2, SMC3, SMC4, SMCHD1, SMG1,
SNX13, SP3, SPAG9, SRSF1, SSR1, STAG1, STAG2, STRN3, SUZ12, SYNCRIP, TAOK1, TARDBP, TBC1D15, TBL1XR1, TCF4, TFRC, THOC2, TM9SF3, TMEM106B, TNPO1, TNRC6B, TOMM70, TOP1, TOP2B, TPR,
TRAF3, TRIM33, TRIP12, UBA6, UBE3A, UBR5, UCHL5, USP1, USP15, USP24, USP47, USP9X, VCP, WNK1, XPO1, XRN1, YWHAB, YWHAQ, YWHAZ, ZBTB44, ZFR, ZMYM2, ZNF148, ZNF292
